REACTOME_SODIUM_COUPLED_PHOSPHATE_COTRANSPORTERS
Homo sapiens, MSigDB 2026.2.Hs, Reactome pathways

Sodium-coupled phosphate cotransporters

Exact source: R-HSA-427652

Members (6):
- SLC34A3 (solute carrier family 34 member 3)
- SLC17A1 (solute carrier family 17 member 1)
- SLC34A1 (solute carrier family 34 member 1)
- SLC34A2 (solute carrier family 34 member 2)
- SLC20A1 (solute carrier family 20 member 1)
- SLC20A2 (solute carrier family 20 member 2)
